# hsa-miR-3922-3p

Organism: Homo sapiens
Source: Harmonizome dataset TargetScan Predicted Nonconserved microRNA Targets
Set type: microRNA
Association: target gene-microRNA associations predicted using nonconserved miRNA seed sequences
Measurement: association by computational motif search

Genes (582):
CRADD, TLCD1, CD247, CPXCR1, ZYG11A, KIF14, CTXN2, PEX10, ZSCAN18, PATE2, SLC4A8, RUFY2, CD48, AKR1C3, TTC39C, LZTS3, KIF6, TNKS, SERPINA11, LRTM1, S1PR2, DELE1, RUNX1T1, ZNF586, FAM110B,
PIGH, KDM5A, P2RY10, TMOD1, COX11, ARHGDIB, ZBTB37, PRDM7, UNC79, FEZ1, TDRD10, MMP1, ZNF397, SPTBN1, PON1, FMNL3, MORN4, SLC2A11, RAD52, MAP3K6, WDR6, EPPIN-WFDC6, TBC1D5, BPGM, NXPE4,
LIX1, SUV39H1, DIRAS3, PLEKHB2, UBE2F, B4GALT7, PPP2R2C, ASB6, SKA2, DTNBP1, EIF3I, CD300LF, DNAH6, IGF2BP3, CTNNA3, GPRIN1, LMAN2L, SLC9A8, TRIP11, GPRIN3, BEST4, CSAG1, MARCHF8, CRIP3, PCDHB4,
GPI, ZBED4, STC2, SSTR2, ERCC1, NRAP, CRACDL, PMF1, EIF2B5, SH2D3A, GPATCH3, GTF3C1, ZNF37A, TMEM139, TMEM130, GCSAM, CSAG3, ARB2A, ZNF75D, TSPAN11, LTBP2, BTBD18, GLE1, RAMP3, PRDM2,
CFAP97, MYOG, KCNH1, SLC27A4, OPRM1, AIMP2, MRPS2, SLC35D4, AMPD3, LOC100130705, DHRS4L1, IRX4, MARCHF2, C10orf55, UBE2L6, CAMKK1, KCNK13, KY, LINC01465, ADRA2B, KLHL22, TRPV2, PAF1, GAB4, CEP19,
RASD2, EAF1, UBOX5, QNG1, SSH3, CYREN, CD5, KLF15, COL6A2, BCAT2, TAF7L, GCSAML, CD244, COL17A1, SLC7A4, CD300A, MCCD1, YIF1B, LRTOMT, ZNF483, MIP, DHRS4, TAPT1, OASL, PRR34,
KANK4, QSOX2, PRDM15, PCBD2, C16orf54, HOMEZ, GNB4, PPEF1, ATP8B4, LRATD2, NABP1, MC2R, TMIGD2, GPA33, FSTL4, ANKRD39, ZNFX1, PYCR3, SIGLEC11, USP40, CEMIP, PRPF38A, LSM10, CSF1, DPY19L1,
ID1, EXOC3L4, VSTM4, PLCB2, ITGB5, CLIP1, CREBZF, CDK9, CARF, TMBIM4, AKAP7, HAS1, GCNT1, NFAM1, MACF1, STING1, PPP1R26, LRRC8A, SACK1H, GPR55, KDELR3, EDA, GMCL1, COL23A1, GPR35,
PECR, KCTD5, TPRA1, DDX20, RIC3, TMEM222, RNF169, LRRC55, AGTRAP, ELF3, LDHD, CES2, DDX43, PCDHA3, PCDHA1, PCDHA6, PCDHA7, PCDHA4, PCDHA5, PCDHA8, PCDHA9, PSRC1, PCDHA2, SLC39A3, FANCE,
PCDHA10, SCNN1B, AQP5, CHCHD4, NBL1, IST1, PCDHAC2, PCDHAC1, PCDHA11, PCDHA12, PCDHA13, TBC1D14, MICOS10-NBL1, WDR45, COL2A1, TRIM9, JAZF1, TMEM9, ABHD14A, C1QTNF8, KLF6, SLC46A1, WWC3, RHBDF1, CHKB,
PRAF2, SLC6A12, SYNGR1, SLC25A10, SEPTIN3, ZNF500, EPOR, MYBPH, PPP3R1, REV1, AKAP8, INPP5K, MKLN1, DPP9, DIO2, CLXN, ZNF319, BCCIP, ADCY7, TRMT61A, DHRS4L2, IFT88, ZNF300, NCBP2, LIN52,
FMO2, SOS2, EHHADH, DGAT1, CCDC69, SERAC1, SLC38A12, ASTN1, AOPEP, CLPB, NAGA, POU6F1, HDAC5, ZBTB47, ZSCAN29, FAM20B, CLK3, AJUBA, CCDC85C, HHAT, CHST3, PARP14, SEPTIN5, ACTBL2, FHDC1,
USH1G, STAT1, RTF1, SLC22A10, KATNBL1, C1QL2, ZBED1, LTB4R, RPAIN, ABCB10, TXNRD2, MYRIP, BHLHE41, MST1R, SIM1, ALG10, PLXND1, AHNAK, LINC03040, RHOBTB2, CFLAR, TBC1D2B, RAC2, CYBC1, NEMF,
FAM3A, C20orf203, SPATA13, ZNF576, VWF, FMOD, UBN2, UBN1, GRAMD4, GORAB, NUDT2, CBX2, NAT9, AIMP1, FGFRL1, C22orf46P, KCNE1, ATF7IP2, ENPP7, ZNF587B, GPR85, CHORDC1, TADA2B, DIXDC1, ZNF329,
STOM, ADGRA2, PLEKHS1, HECTD3, CTNND2, NPC1L1, ARL10, CTDSP2, RNF222, MFAP3, HIP1, ZNF181, SYTL5, B3GALT6, PARM1, CD8A, GALNT14, R3HDM1, NUDT21, NT5E, RBM23, BRF1, AKAP6, CLEC12A, STAM2,
MPST, RGPD3, TMEM216, MORC4, TIMP3, ACTR3C, BMERB1, MMACHC, SYT1, COL24A1, MAP1A, MTF1, KLB, AP1AR, RSRC2, SCAMP1, FZR1, HSPA12B, PSD2, PYROXD1, NCAPH, TMEM164, TIGD7, H2AJ, RAB17,
ESRRA, UTP3, CST9, TNFAIP1, NT5DC3, STK16, PLXNC1, ZNF714, ZNF786, ZNF385B, ANO1, NRSN1, BCL2L1, MRAS, PAPOLG, PALD1, CACNA1D, GLG1, LIMS1, ABCB5, IRAK4, RUNDC1, SPN, EEIG1, PDPR,
SIGLEC15, FRMD7, ZDHHC5, MBTD1, PDGFRB, POLR2D, ADAM12, CCNC, FGF14, TMEM203, ZBTB5, BAIAP3, DNAJB7, SEMA3G, GRIK3, ZBED11, IL21R, RAG2, VPS13D, ZNF540, FARSB, SNPH, FKBP10, PRPH2, ARPC5,
TIFA, FGF19, VAV2, POLR3A, STAMBPL1, MAU2, PIPOX, DDX19A, RIPOR2, GPHRA, UBAC2, HROB, ARFIP1, MIR1915HG, H6PD, CCNI2, LUZP1, APOL3, PSAPL1, ALDH1A2, ACOT13, SYTL3, TXLNB, SLC1A4, ATP5MF-PTCD1,
GGCX, SLFN13, GOLGA2, STKLD1, JOSD1, RBM12, SPNS3, DNAJC13, FKBP5, SLC4A1AP, ICMT, PTCD1, KLF17, TEKT4P2, SNX18, PLEKHH1, PASK, NAP1L5, MPRIP, P2RX5, HYPK, GPHRB, POLD4, PCSK2, MICU2,
RAB36, CTSS, FAXDC2, ALG10B, SPATC1L, GNB1, RBPMS, CIITA, POLG, TRIP13, SIAE, CASP3, TMEM230, ATP6V1A, ANXA11, ETV5, RBM14, PCM1, LRP11, SMIM14, RASL12, ARV1, ALOX15B, FBXO45, ADCYAP1R1,
CUBN, SF3A1, IL23R, NEMP1, EMILIN3, NSD1, CATSPERT, PHF21A, CNOT6, EVA1C, UNC119B, BORCS7, TMEM186, AGPAT2, TSEN2, ALAD, TMED3, DNALI1, F9, GREM2, MLXIP, SLC6A15, COL8A2, ARHGEF4, SON,
FAM114A2, FAM20A, DCAF11, MFN1, FOXN4, PRNP, TRHDE, BHMT2, DUSP16, TTC7A, KLHL8, SIN3A, FARP1, NLGN4Y, C12orf43, ANKK1, IP6K3, RAB11FIP2, WT1, COXFA4, PIGX, SLC44A4, HMCES, ATG16L1, ARHGEF12,
KLK10, PLA2G2D, ABHD2, SPECC1L, CCBE1, PABPN1L, PRR11

Link: http://www.targetscan.org/cgi-bin/targetscan/vert_70/targetscan.cgi?mirg=hsa-miR-3922-3p
